# zinc ion transmembrane transport

Organism: Candida parapsilosis CDC317
Source: Gene Ontology annotations
Aspect: biological process
Evidence codes: IEA electronic annotation

A process in which a zinc II ion is transported from one side of a membrane to the other by means of some agent such as a transporter or pore.

Genes annotated directly (3):
- CPAR2_806710 (uncharacterized protein): acts upstream of or within, IEA
- CPAR2_806720 (uncharacterized protein): acts upstream of or within, IEA
- ZRT2 (low-affinity Zn(2+) transporter): acts upstream of or within, IEA

Further genes annotated to more specific terms (2):
CPAR2_403020, CPAR2_212100

Identifier: GO:0071577
Synonyms: zinc II ion transmembrane transport; zinc ion membrane transport; zinc transmembrane transport
Parent terms: is a zinc ion transport; is a monoatomic cation transmembrane transport
Child terms with annotated genes: zinc ion import into organelle (2)
